Gene set: INHERITED METABOLIC DISORDER
Species: Homo sapiens
Database: Enrichr library Jensen DISEASES Experimental 2025
Set type: genes associated with a disease
Resource: http://diseases.jensenlab.org/

Genes (436):
ZPR1 CHEK2 ST6GAL1 FBXO42 KCNJ11 CCDC15 MTNR1B GAS2L3 HLA-DQB2 TF MED30 ARHGEF19 PTGES GATAD2A OR11A1 MIF4GD DNMBP TMC4 SLC39A12 ANK1 CLPTM1 H1-4 PHTF1 HMGA1 INS-IGF2
G6PC2 CRTC1 SNRPD2 BLOC1S2 MYO15A KRTCAP2 MKRN2 APOC4 SLC30A3 PRPF31 SPC25 EXOC3L4 DCST1 GGA3 TRMT10A LRRC75B FUT2 DCP1A EFNA4 HIC1 SERINC3 EFNA1 C9orf78 FUT1 NECTIN2
TECTB NTN5 PAX7 NDUFA13 ABCB11 H2BC3 DCST2 CRLF1 ADCY5 EFNA3 BTNL2 ERLIN1 YJEFN3 OR14J1 PNPLA2 MET EPHA2 BUD13 PKD2L1 DXO SSR1 POLR1C SLC17A1 COL27A1 OR12D3
RBM38 AP4B1 RPLP2 STAG1 HK1 ADIPOQ SUMO2 EPS8L2 POLR3A TAP2 SULT4A1 PPM1G RASIP1 POLR2L SAXO1 SEC22A CLCNKB NELFE RSPO3 CHID1 CHUK HFE C4orf50 SCD ADH1B
IDE BMP7 HHIP IZUMO1 MST1R TSPAN4 ZBTB12 MBOAT7 HNF1A TLE1 HSPB7 MTTP DNAJC5G BCL2L15 ZNF513 CAMKV KRTCAP3 KDSR RTN4RL1 TNFAIP2 PNPLA5 TMEM59L EML2 SUGP1 SLC25A19
SLC18A1 IGF2 RAF1 HMGA2 CEBPG RBM6 UPB1 PPP2R2C TIGAR H4C4 TTPAL SMIM29 DOCK7 NUCB2 ROBO3 EIF2B4 TALDO1 BCAM TMEM244 ZBTB7B HAPLN4 H2BC6 NKX6-3 FAT3 FLAD1
RBM17 TACR2 H1-1 C2 HKDC1 ANO4 EYA1 TAS1R2 JAZF1 GRM4 TAX1BP1 OR12D2 RPL39L USP20 KCNMA1 ARAP1 ZNF557 LENG1 PEX26 NUP85 LEPR LPL RPL18 DRC3 RSBN1
SRPRB PAM UCN GIN1 SMG6 OASL NEDD4L ORM1 ATXN2 H2BC5 CPN1 SLC17A2 TMEM236 TOR1A C17orf58 TRAIP FAM131C CCND2 TRIB1 DLG5 SACK1E CA11 CPLANE2 TSEN34 HLA-DRB1
IFT172 HLA-DQA2 MARCHF5 OR2H1 NRBP1 PHLPP1 HNF1B TSSK6 FGF21 ADH1A OPA3 GCKR TCF7L2 APOA5 ANKH PARVB PEPD APOE ROBO4 GPAM RPS9 C4B INTS8 STARD10 BCAT2
MAP3K1 LBHD2 SNRPD3 C12orf43 BORCS8 GRB2 HLA-DRA H2BC4 HNF4A RBM5 FNDC4 H1-2 MSANTD2 C4A BPTF FSTL4 RAE1 SLC44A4 PHETA1 NCR3LG1 CYP21A2 NR2C2AP ORM2 ADH1C L3MBTL3
IL2RA SNX17 SAMD3 SH2B3 PFKFB3 CEND1 CFB INSR DDX52 NDUFA3 RNF146 EYA2 CDH6 HLA-DRB5 TSEN2 TRIM46 FBXO46 HLA-DOB C1orf115 PPIF TTC28 NDUFAF6 ZNF512 CDKN1C H4C3
RFXANK SAMM50 RPGRIP1L GUCD1 PSMB8 IGF2BP2 PPARG EHMT2 INTS10 GID4 MAU2 KLHL26 TIMP4 ZMIZ1 ATPAF2 OVCA2 SLC30A8 MICAL3 C4orf54 TOR1B LEPROT SLC25A22 DPH1 H2AC6 TNXB
CCNE2 CNOT3 RREB1 RFT1 TP53INP1 CEBPA PTPN22 GPAT4 CDKAL1 LENEP HEPN1 OR10C1 GRB14 CRACR2B OSCAR PRRX2 ADAM15 AKNA MUC1 TRIM54 THADA COBLL1 RAB6B NEU1 JPT1
H4C2 GPR4 H2AC4 DPM3 ZNF827 INS C4orf17 ABCC8 DRG2 MEF2B DCLRE1B WFS1 SLC67A1 CAGE1 HIPK1 SYN2 CDC42BPB ANGPTL3 JAKMIP1 APOC2 PIDD1 C4orf51 OR5V1 SIK3 LILRB5
H4C1 RELB SLC50A1 E2F3 WHRN NYAP2 TARM1 TRIM38 SPRY2 PIWIL3 MPV17 SLC17A3 KCNQ1 APOC3 KIF11 LILRB3 TH ARL15 SPACA4 APOC1 MON1A C1GALT1C1L PNPLA3 COMP DNAJC6
ALPK2 CUX2 NUDT3 HEPACAM ADH6 BCL2 HSCB ANAPC10 LILRA6 MAMSTR ADAMTSL1 PRKCD TKT ARHGEF18 DMRTA1 SPO11 CCDC117 NSMCE2 MKRN2OS SPHK2 TOMM40 PCSK1 HSPA4 APOA1 DBP
WHR1 PTPRD APOA4 R3HDML CAPZA2 FGF23 QPCTL ZCCHC10 GTF3C2 H1-6 RPS24 PLEKHH2 TM6SF2 GIPR MRPS7 CD151 CLCNKA PDE2A OTULIN XBP1 H3C1 GATD1 FTO HACD2 MRC1
HLA-DQA1 CWF19L1 UBE2E2 ADH7 HLX NOSTRIN FNBP1 TFPT NCAN SPPL3 PCCB
